Organism: Bos taurus
Source: Gene Ontology annotations
Aspect: biological process
Evidence codes: IEA electronic annotation; ISS sequence or structural similarity

Genes annotated directly (2):
- AURKB (aurora kinase B): involved in, IEA; ISS
- TTK (TTK protein kinase): involved in, IEA

GO term: repair of mitotic kinetochore microtubule attachment defect
The mitotic cell cycle process where kinetochore microtubule attachment defects are corrected.
Identifier: GO:0140273
Synonyms: correction of mitotic kinetochore microtubule attachment defects; repair of mitotic kinetochore microtubule attachment defects
Parent terms: is a repair of kinetochore microtubule attachment defect; is a mitotic cell cycle process; part of mitotic metaphase chromosome alignment
